Organism: Mus musculus (genes given as human orthologs)
Source: Harmonizome dataset MPO Gene-Phenotype Associations
Set type: phenotype
Association: gene-phenotype associations from phenotyping studies of knockout mice
Measurement: association by various assays depending on phenotype

Genes (14):
CTSV, PAX8, HOXA2, IDUA, FBXO11, FGFR1, PRKRA, TSHZ1, GSC, EYA1, DLX5, SFN, ECE1, TBX1

Set: abnormal external auditory canal morphology
any structural anomaly of the canal that connects the outer and middle ear (Mammalian Phenotype Ontology, MP_0006033)
Link: http://www.informatics.jax.org/searches/Phat.cgi?id=MP:0006033
